# UBLC1 URINARY TRACT TenPx15

Organism: Homo sapiens
Source: Enrichr library CCLE Proteomics 2020
Set type: proteins with high abundance in a cell line or tissue by mass spectrometry
Resource: https://portals.broadinstitute.org/ccle

Genes (735):
CENPI, YIPF1, UFL1, IRF1, ATAD5, LANCL2, KIF2C, PACC1, FOXC2, SUZ12, MACC1, SOAT1, BACE1, WNT10A, UHRF2, ERMP1, MELK, KMT2A, ADAM8, KLK11, SFMBT1, CENPF, NSD2, CBX2, ACTA2,
SMCHD1, DAXX, PLK1, MIB1, TMTC2, ESCO1, ITGBL1, MEX3A, RUNX2, TMEM59, ZNF701, MICAL2, SPCS3, L3MBTL3, MRM3, BLTP1, PLAAT3, ETS1, CD274, PPM1G, SSX1, THSD7A, PRSS22, KIF14, TLCD3A,
ARHGAP11A, ZDHHC9, TRMT6, C3, BRCA1, SLC35E2B, SYT13, TMEM39A, TMCC3, TNFRSF21, RPS14, ABHD2, PLA2G2A, LIMCH1, LCK, ADAMTS12, CLSTN3, FBXL17, TOP2A, KIAA1328, CST4, POMGNT1, ZNF512, PALM2AKAP2, AGPAT3,
AGT, VCX3B, CDC6, PLGRKT, KIF20B, MAGEA9, GLIS3, PRRG1, NID1, RFC3, EHF, TBX2, TRDMT1, TMEM41A, APOBEC3G, MSRB3, DCAKD, ATP11C, ICE2, EMC10, TXNDC15, RAD54L, LCA5, TRIM22, RNF8,
MGP, GBA2, VSIG10, STOML2, INPP5K, TMEM41B, IFFO2, FAM3C, ZNF532, LPL, SLC2A12, ST6GALNAC1, TGFB2, PCDHB10, LRCH4, SCP2, HS6ST2, SCD5, HLA-DRB5, BPTF, KIF2A, OSBPL8, PRSS23, EXO1, DAPP1,
RFC2, MT-CO1, SSX2, BCL7C, KLHDC7B, MOXD1, EPHX4, TPBG, SLFN13, GXYLT1, MANEA, BCORL1, CHD1, RFC4, MINPP1, TMEM161B, TYSND1, C9, NENF, SLC14A1, TM2D1, KLK8, TAF11, SEC63, SLC39A11,
TCHP, TRAK1, PANK2, XXYLT1, CHCHD2, CBX1, EDEM1, CRACR2B, TMEM35A, ING1, CKAP2L, GBP4, NKD1, TSPAN6, ZNF518A, SKA2, BARD1, ZNF496, MUC21, UXS1, TOR1AIP2, SYT1, TRAPPC2L, REST, ZBED4,
STRN, SCIN, TTK, APOC2, DDX50, HLA-C, RNF5, B4GALT5, PLAG1, ANAPC4, APOB, TBP, PEX12, MYSM1, HPCAL1, CROT, C1QTNF6, SUMF2, DHRSX, WDCP, ZNF292, KPNA5, STC2, RAB11FIP2, CTNNAL1,
MGAT4A, TGIF2LX, TMEM268, RARRES1, SPANXB1, RNFT2, AKIRIN2, FBXL4, PROM1, RTN4, RAB12, CST6, RBMX2, MAFF, ZNF841, DGAT1, ALX1, SKA1, FBXO46, LDAH, KNSTRN, H2AC18, TCN2, CDCA8, TREM1,
C2CD2L, DRC10, SGO1, LAMB1, CGAS, SUPT3H, SRPX2, MAF, LRIG3, FAM20B, ZNF93, FILIP1L, PIGQ, KLB, ULBP3, POC1B, PRADC1, GFM2, RIPOR2, ADNP2, BLM, MLLT11, CCDC167, MED9, CORO2B,
TAPT1, CA1, OSBPL5, LIF, PTX3, GLIPR1, RUSC2, HJURP, NETO2, CENPL, PEX10, TACC1, ARL6IP1, PMEPA1, TRMT1L, MOB3C, PMF1, EMC8, TMOD2, TRAPPC8, APOC3, PLG, CRYBG1, COL7A1, TUSC3,
DPY30, LMAN1, MACF1, EFCAB14, LAMC2, DOCK7, HMGA1, CDC7, MSANTD4, CLK3, PGS1, RXRB, CDKN2A, INHBA, TIMP1, PBRM1, MMP2, COP1, SUDS3, BRD2, CCNC, TIGD2, KIF18A, DISC1, VOPP1,
BRPF3, CANT1, PIGA, NT5DC2, SEMA4F, SAA1, SFRP1, ZNF462, DYSF, HK2, PALB2, TMX4, GDE1, MRAS, MED13, EMB, MIA, CTHRC1, TCEAL8, HNRNPUL2, CDO1, C6orf47, THBS4, SERPINA2, MIS12,
KPNA2, GMFG, POMK, SYDE2, KNG1, KLK5, SLAMF6, CHIC2, CSGALNACT1, MBTPS1, NR1D1, SBSN, PRSS2, DNAJB5, MAGEA3, ECD, MBTPS2, TAP2, SYTL5, DSE, CHST12, GPX8, FAM171B, RCN1, F2RL1,
GATA3, RBPJ, MIER2, ADCK2, ING4, USP33, GLS2, BOD1L1, SLIRP, ZNF407, EPHA7, PCDHGA10, CRACD, RFC1, CLPTM1L, TOR1AIP1, IGFBP4, FASTKD2, BHLHE41, SLC2A13, AKAP12, SLC9A7, ECT2, MARVELD1, PHF13,
AK3, CD276, IQGAP3, SPIRE2, HSD3B1, TCHH, EVA1A, DCLRE1A, CCDC14, SYTL4, GYPC, RHBDD1, CD58, CASD1, LCOR, PNMA5, NSUN4, FADS2, GRID2IP, QKI, TBCCD1, MED22, ATXN7L3, KLHL24, EXTL3,
DCBLD1, DCP2, KNDC1, CDKAL1, GEN1, CLDN6, GTF3C5, DNAJB11, CELSR3, ERAP1, HNRNPH1, EXT2, ARID4B, DAPK3, HECW1, DIMT1, SLC43A3, SUCO, STIM2, SLC35F2, MUS81, SDF2, MED10, HMGA2, SMARCA2,
TIMM21, POLB, BSCL2, ATL1, TMPRSS11E, CYBA, OSTC, SLC4A11, SRPX, AMOTL1, SMYD2, DDRGK1, SLC67A2, LAMB3, CHST11, ZNF430, ME2, UBE2J1, BTBD8, HIVEP3, GLUD2, CMTM3, LPCAT2, SLC27A6, ZFHX4,
ERAP2, TRIM8, NDC1, ZDHHC21, PLAUR, MFAP2, HPCA, P3H3, TEX2, PDIA6, MIS18BP1, HDGFL3, ADGRL3, RBL1, BIRC5, SV2A, CISD2, TMEM200A, RALY, SAMD8, E2F3, PHF1, LGALS3BP, NET1, SLCO2A1,
TRMT61A, PLAT, SINHCAF, PPP1CC, AGPAT1, KDSR, SGO2, TESK1, LAMP2, RNF4, ANO8, LIN28B, TIMP2, PIGB, IGFBP7, ZNF114, PCDHGC3, RDH14, ERLEC1, B4GALT3, TMEM242, MAN2B2, HNRNPA2B1, BCAP31, TEC,
SOX4, LEMD2, RFC5, PHYH, GALNT2, HERPUD2, TGM5, ZFYVE27, NEDD4, SRSF9, DOT1L, PHF3, FAM76B, TOR3A, HOXA13, TRIM44, PRAF2, CDK10, ZDHHC14, ARMCX1, TRERF1, CYP1A1, BTN3A2, RNF26, GALNT16,
RAI14, DDX5, THBS1, DDX42, FPR2, SPECC1L, FURIN, CTSZ, VGLL3, SERPINF2, ENTPD3, SIN3A, GRSF1, ZNF524, TRA2A, FLJ22184, MKI67, CC2D2A, PLA2G15, SLC15A4, RFWD3, MICA, PSIP1, ACOX1, SATB2,
DHCR24, TGFB1, ABHD12, CDS1, SEPTIN11, ACOX3, MYPN, ELOVL1, MME, KANSL1L, ZDHHC16, IGFBPL1, ANKRD22, MYL9, PPP1R12B, ARID3B, TCN1, CLN6, USH2A, RAD21, AQP5, OCIAD2, ARL6, SULF2, CALR,
TMX3, RFX7, UGT8, TAF1D, MARCHF6, APOL1, CDCA5, C4BPA, MLLT6, PADI2, NAALADL2, CENPE, RBM12B, USP39, AMFR, RAB3B, RNF2, CDCA2, ZNF66, BCAN, KAT14, OXCT1, SLC1A1, VANGL2, GUCY1B1,
HSD17B4, RAB36, TMTC4, PMAIP1, APOM, PRSS3, CENPH, SDHAF4, USP42, NIPSNAP2, SERPINB2, IMMP2L, DROSHA, COA1, HHIPL2, ERICH5, HDAC9, SNRNP35, SMPD2, APLF, SMOC1, AFAP1, ATRX, UGT1A10, MTERF3,
ELANE, ADAM28, PHETA1, ZNF816, PLAU, LRATD1, APOH, KRT72, RECQL5, ATRN, TLL2, CEP152, ERCC8, IL4R, TMEM54, MASP1, KIFC1, EGFR, SLC25A28, TMC1, HCCS, B4GALNT3, LCORL, ADGRA3, SERPINF1,
ANKH, HSP90B1, ATP2C2, JRKL, RPLP0, BTN3A1, FANCE, GNB4, HGF, NCALD, ZDHHC17, CAT, ERBB4, SHPRH, DIAPH3, NUCB2, PXMP2, GOLGB1, SOWAHB, PIAS3, JPH3, YIF1B, KIF22, LRMDA, CHSY1,
COXFA4L3, KLHL29, UGT2B11, SLC37A2, TAPBP, AFP, PLEKHB1, DPY19L4, AASS, PAQR3, ATP6V0A4, PRNP, CDK5RAP3, TMEM33, LAMA3, MTARC2, PHRF1, TOPORS, RAB34, CDK2AP1, MYH10, ZNF821, TAF13, PDIA2, LCLAT1,
APOL6, TFIP11, BRMS1, PTGR3, AURKA, IGLL5, FKBP8, MFSD11, CSAD, DEPDC1, SOCS6, ANLN, MTFR2, MRM1, PLP2, FAM234B, PI4K2B, SLIT1, AAAS, SLC25A30, PLA2G7, SLC75A1, CCT6A, ZDHHC13, COMP,
TAP1, TENT5C, CREG1, MYL6, PHLDA1, MYL6B, ZC3H13, KDM4C, FASTKD5, ANKLE2
